Organism: Mus musculus
Source: RegNetwork

Targets (336):
2300009A05Rik 4933427D06Rik 9330159F19Rik Abcc4 Adam17 Adra1b Aff2 Aga Agap3 AI854703 Aip AK129341 Akap11 Anapc4 Ankrd1 Aplp1 Arhgap44 Arhgef10l Arid1b Arid3b Arid4a Asph Atad1 Atf7ip Atl1
Atp11c Aurka Basp1 BC003331 BC034902 Bcl6 Blcap Bmp5 Braf Btaf1 C2cd5 Ca3 Cacna1g Cask Cbx1 Ccdc138 Ccdc25 Ccdc32 Ccer1 Ccn3 Ccnt2 Ccser1 Cd55b Cd69 Cdc6
Cdh2 Cdk5r1 Cebpb Celsr3 Cenpc1 Cenpi Cers6 Cfap20dc Chd5 Chmp4c Chn2 Chuk Ciart Ckap5 Cldn14 Clptm1l Cntn1 Col11a1 Cops4 Creb3 Csn1s2b Csnk2a1 Cttnbp2 Cysltr1 Dbx1
Dbx2 Dcaf12l2 Dcun1d4 Ddx10 Dennd4a Dennd4c Depdc7 Dlc1 Dlgap1 Dmrt2 Dmxl1 Dnajb9 Dock10 Dsc1 Dusp6 Dyrk1a E2f5 Edn1 Eif2a Elavl4 Elf4 Enpp2 Epha5 Etaa1 Evx1
Fam120c Fam241b Fasl Fbh1 Fbxo33 Fbxo4 Fhip1b Filip1l Fli1 Fmo2 Fntb Foxa1 Foxf2 Foxg1 Fubp1 Fzd5 Gabpb2 Gabrb2 Gata3 Gfi1 Gli1 Gli3 Glipr2 Gm10280 Gm11992
Gripap1 Grk6 Gtf2b Gtf2h1 Gtf2ird1 Gucy1b1 Hace1 Hcrtr2 Herpud1 Hmgn5 Homer1 Hoxd9 Htra1 Icam5 Ier3 Ift80 Igbp1 Il11ra1 Il11ra2 Il1b Ipcef1 Isl1 Itgb3 Kank1 Kansl1
Katnbl1 Kcmf1 Kcnip4 Krit1 Lcorl Lin28b Lin9 Lrig3 Lrrc8c Lrrk2 Lsamp Lurap1l Magee1 Magel2 Mat2b Max Med1 Mettl24 Mfsd2a Mkrn3 Mllt11 Mon2 Mphosph6 Mplkip Mpzl1
Mstn Msx2 Mthfd2 Muc20 Nampt Ngrn Npm1 Npy6r Nr1d2 Nr4a1 Nrp2 Nsmaf Nup153 Nup58 Ociad1 Olfml2b Omg Otc Pank3 Pcdh15 Pcdh19 Pcdh9 Pcf11 Pck1 Pcsk2
Pdcd10 Pde3a Pde4dip Pdgfa Pdgfd Pdgfrl Pdzd8 Pdzrn3 Pfdn4 Phf20l1 Phrf1 Pitpnb Pnrc1 Ppp6r1 Prkag2 Prkra Prpf40a Prr32 Prrx2 Prss23 Psg17 Psg27 Pttg1 Pwwp2a Pwwp3b
Pygm Rad54l2 Ralgps2 Rasl11a Rbfox2 Rbm25 Rbm26 Rcn2 Reln Rev1 Rfx3 Rnf144b Rnf180 Rnf19b Rnf220 Rspo3 Samtor Satb2 Sbno2 Scg2 Sec22b Sec23b Secisbp2 Senp6 Sesn3
Shb Shisal2b Sis Slc10a7 Slc12a1 Slc22a16 Slc25a14 Slc30a3 Slc41a3 Slc4a1ap Slc4a4 Slf2 Sltm Smad6 Smim45 Sncb Snip1 Snx16 Sp100 Spcs2 Spink6 Spp1 Spry1 Srgap3 Ssbp1
Ssbp2 St8sia3 Stard13 Strip1 Styk1 Sugp1 Sva Syf2 Syne2 Tada1 Taf4b Tank Tasp1 Tbc1d22b Tc2n Tcerg1 Thoc7 Timm10 Tmeff1 Tmem161a Tmem161b Tmem38b Tmod2 Tmtc1 Tnfrsf21
Tnfrsf4 Tnfsf18 Topbp1 Tpx2 Trim42 Trp53bp1 Txnl1 Tyr Uap1 Ubald1 Ubap2 Ubap2l Ubash3b Ube2t Ube3c Ubr3 Umod Usp19 Usp25 Vat1 Wif1 Xdh Xkr6 Xlr4c Xpot
Ythdf1 Ythdf2 Zbtb44 Zc2hc1a Zc3h11a Zfand6 Zfp462 Zfp503 Zfp644 Zmat2 Zmynd8

Regulator: mmu-miR-466b-3-3p
